Organism: Mus musculus
Source: Gene Ontology annotations
Aspect: biological process
Evidence codes: IBA biological aspect of ancestor; ISO sequence orthology

Genes annotated directly (1):
- Chst1 (carbohydrate sulfotransferase 1): involved in, IBA; ISO

Further genes annotated to more specific terms (5):
- B3gnt7 (UDP-GlcNAc:betaGal beta-1,3-N-acetylglucosaminyltransferase 7)
- B4galt4 (UDP-Gal:betaGlcNAc beta 1,4-galactosyltransferase, polypeptide 4)
- Chst5 (carbohydrate sulfotransferase 5)
- Glb1 (galactosidase, beta 1)
- Gns (glucosamine (N-acetyl)-6-sulfatase)

GO term: keratan sulfate proteoglycan metabolic process
The chemical reactions and pathways involving keratan sulfate proteoglycans, which consist of a core protein linked to a keratan sulfate glycosaminoglycan. The keratan sulfate chain is composed of the repeating disaccharide unit beta-(1,4)-N-acetyl-D-glucosamine-beta-(1,3)-galactose, both of which can be sulfated.
Identifier: GO:0042339
Synonyms: keratan sulfate metabolism; keratan sulphate metabolic process; keratan sulphate metabolism
Parent terms: is a proteoglycan metabolic process
Child terms with annotated genes: keratan sulfate proteoglycan biosynthetic process (4); keratan sulfate proteoglycan catabolic process (2)
